Organism: Homo sapiens
Source: miEAA, miRWalk GO mature

microRNAs (17):
- hsa-miR-122-5p
- hsa-miR-130b-3p
- hsa-miR-134-5p
- hsa-miR-149-5p
- hsa-miR-183-5p
- hsa-miR-185-5p
- hsa-miR-186-5p
- hsa-miR-197-3p
- hsa-miR-19b-3p
- hsa-miR-23b-3p
- hsa-miR-26b-5p
- hsa-miR-320a-3p
- hsa-miR-335-5p
- hsa-miR-7-5p
- hsa-miR-708-5p
- hsa-miR-877-5p
- hsa-miR-98-5p

microRNA set: GO2000377 regulation of reactive oxygen species metabolic process
